JOINT DESTRUCTION IN RHEUMATOID ARTHRITIS (RAPID VS SLOW)
Homo sapiens, Enrichr library GWAS Catalog 2025

Set type: genes mapped to variants associated with a trait
Resource: https://www.ebi.ac.uk/gwas

Genes (12):
- GALNT12 (polypeptide N-acetylgalactosaminyltransferase 12)
- RFPL4B (ret finger protein like 4B)
- TRIB2 (tribbles pseudokinase 2)
- KCNN2 (potassium calcium-activated channel subfamily N member 2)
- RBFOX1 (RNA binding fox-1 homolog 1)
- COBLL1 (cordon-bleu WH2 repeat protein like 1)
- CSMD1 (CUB and Sushi multiple domains 1)
- NEDD1 (NEDD1 gamma-tubulin ring complex targeting factor)
- PDE1A (phosphodiesterase 1A)
- VPS53 (VPS53 subunit of GARP complex)
- LRATD1 (LRAT domain containing 1)
- TLCD3A (TLC domain containing 3A)
